FGD4
Homo sapiens, miEAA, miRTarBase mature

microRNAs (33):
- hsa-miR-431-5p
- hsa-miR-3942-3p
- hsa-miR-4774-3p
- hsa-miR-302f
- hsa-miR-208a-3p
- hsa-miR-7153-3p
- hsa-miR-5100
- hsa-miR-1-3p
- hsa-miR-3617-5p
- hsa-miR-3152-5p
- hsa-miR-4487
- hsa-miR-208b-3p
- hsa-miR-4266
- hsa-miR-197-3p
- hsa-miR-641
- hsa-miR-129-5p
- hsa-miR-6716-5p
- hsa-miR-10b-3p
- hsa-miR-335-3p
- hsa-miR-206
- hsa-miR-499a-5p
- hsa-miR-339-5p
- hsa-miR-4742-3p
- hsa-miR-490-5p
- hsa-miR-4646-5p
- hsa-miR-6836-3p
- hsa-miR-545-5p
- hsa-miR-526b-5p
- hsa-miR-204-3p
- hsa-miR-613
- hsa-miR-558
- hsa-miR-4797-3p
- hsa-miR-3160-3p
